Organism: Homo sapiens
Source: DSigDB
Evidence: PubChem bioassay activity

Targets (2):
- CYP2C19 (cytochrome P450 family 2 subfamily C member 19): Potency 6.3096 uM
- CYP2C9 (cytochrome P450 family 2 subfamily C member 9): Potency 2.5119 uM

Compound: CHEMBL180966
